sarcosinemia pathway
Rattus norvegicus, Rat Genome Database Pathway Ontology annotations

A rare autosomal recessive metabolic disorder due to mutations in sarcosine dehydrogenase resulting in alterations of sarcosine metabolism.

Identifier: PW:0001670
Synonyms: hypersarcosinemia pathway; sarcosine dehydrogenase complex deficiency pathway; sarcosinemia disease pathway; SARCOS pathway; SARD deficiency pathway; SARDH deficiency pathway
Parent terms: is a inborn error of amino acid metabolism pathway; is a mitochondrial disease pathway
Evidence codes: ISO sequence orthology

Genes annotated directly: ISO from SMPDB (26):
- Agxt (alanine--glyoxylate aminotransferase)
- Alas1 (5'-aminolevulinate synthase 1)
- Aldh2 (aldehyde dehydrogenase 2 family member)
- Amt (aminomethyltransferase)
- Bhmt (betaine-homocysteine S-methyltransferase)
- Cbs (cystathionine beta synthase)
- Cth (cystathionine gamma-lyase)
- Dld (dihydrolipoamide dehydrogenase)
- Dmgdh (dimethylglycine dehydrogenase)
- Gamt (guanidinoacetate N-methyltransferase)
- Gars1 (glycyl-tRNA synthetase 1)
- Gatm (glycine amidinotransferase)
- Gcat (glycine C-acetyltransferase)
- Gldc (glycine decarboxylase)
- Glyctk (glycerate kinase)
- Gnmt (glycine N-methyltransferase)
- Maoa (monoamine oxidase A)
- Phgdh (phosphoglycerate dehydrogenase)
- Psat1 (phosphoserine aminotransferase 1)
- Psph (phosphoserine phosphatase)
- Sardh (sarcosine dehydrogenase)
- Sars1 (seryl-tRNA synthetase 1)
- Sds (serine dehydratase)
- Shmt1 (serine hydroxymethyltransferase 1)
- Shmt2 (serine hydroxymethyltransferase 2)
- Srr (serine racemase)
